vulC(WBbt:0006765)
Caenorhabditis elegans, WormEnrichr library Anatomic Associations WormBase 2018

Set type: genes associated with an anatomical structure

Genes (63):
- sur-2 (Mediator of RNA polymerase II transcription subunit 23)
- puf-8 (PUM-HD domain-containing protein)
- let-60 (Ras protein let-60)
- csk-1 (Serine-threonine/tyrosine-protein kinase catalytic domain-containing protein;Tyrosine-protein kinase csk-1)
- evl-20 (ADP-ribosylation factor-like protein 2)
- daf-12 (Nuclear hormone receptor HR3;Nuclear hormone receptor family member daf-12)
- egl-17 (uncharacterized protein)
- cdh-3 (Cadherin-3)
- vab-23 (C4H2-type domain-containing protein)
- sqv-4 (UDP-glucose 6-dehydrogenase)
- sax-7 (Fibronectin type-III domain-containing protein;Neuroglian)
- sel-2 (Putative neurobeachin homolog)
- dpy-31 (Zinc metalloproteinase dpy-31)
- dab-1 (PID domain-containing protein)
- vang-1 (Vang-like protein)
- nid-1 (Nidogen)
- let-413 (PDZ domain-containing protein;Protein Scribble homolog let-413)
- mab-20 (Semaphorin-2A)
- magu-4 (PDZ domain-containing protein)
- itr-1 (Inositol 1,4,5-trisphosphate receptor itr-1)
- alx-1 (Apoptosis-linked gene 2-interacting protein X 1)
- perm-5 (PERMeable eggshell)
- rfl-1 (NEDD8-activating enzyme E1 catalytic subunit)
- unc-53 (Adapter protein unc-53;Calponin-homology (CH) domain-containing protein)
- grl-15 (Ground-like domain-containing protein)
- src-1 (Tyrosine protein-kinase src-1)
- sqv-7 (UDP-sugar transporter sqv-7)
- plx-1 (Sema domain-containing protein)
- ins-7 (Insulin-like peptide 7;putative insulin-like peptide beta-type 4)
- lin-36 (Protein lin-36)
- sqv-1 (UDP-glucuronate decarboxylase)
- grd-12 (Ground-like domain-containing protein)
- nas-37 (Zinc metalloproteinase nas-37)
- par-3 (PDZ domain-containing protein;Partitioning defective protein 3)
- gpb-1 (Guanine nucleotide-binding protein subunit beta-1;WD_REPEATS_REGION domain-containing protein)
- cdf-1 (Cation diffusion facilitator family protein 1;Zinc transporter 1)
- baz-2 (Bromodomain adjacent to zinc finger domain protein 2)
- lin-11 (Protein lin-11)
- smp-1 (Sema domain-containing protein;Semaphorin-1A)
- lin-25 (Protein lin-25)
- nhr-67 (Nuclear hormone receptor family member nhr-67)
- best-13 (Bestrophin homolog 13)
- dre-1 (F-box domain-containing protein;F-box protein dre-1)
- mig-2 (Ras-related C3 botulinum toxin substrate 1;Signal recognition particle protein)
- eor-2 (EOR-2)
- B0034.1 (Glycine rich superfamily member)
- pop-1 (Protein pop-1)
- eff-1 (Protein kinase domain-containing protein)
- R12E2.7 (uncharacterized protein)
- eor-1 (C2H2-type domain-containing protein;Zinc finger protein)
- egl-18 (Putative transcription factor egl-18)
- W05B10.4 (Ras-associating domain-containing protein)
- nhx-5 (Sodium/hydrogen exchanger)
- ins-4 (putative insulin-like peptide beta-type 1)
- pepm-1 (Aminopeptidase N-like N-terminal domain-containing protein)
- mrp-1 (ABC-type glutathione-S-conjugate transporter)
- unc-73 (CRAL-TRIO domain-containing protein;DH domain-containing protein;Rho guanine nucleotide exchange factor 26;Triple functional domain protein)
- cog-1 (Homeobox domain-containing protein)
- lin-12 (lin-12/Notch intracellular domain)
- sca-1 (Calcium-transporting ATPase)
- cht-3 (Chitinase-like protein C25A8.4)
- rcan-1 (Calcipressin-like protein)
- ceh-2 (Homeobox protein ceh-2)
